Organism: Homo sapiens
Source: ChEA3 tissue library, lung
Content: genes co-expressed with the factor in samples of this tissue

Co-expressed genes (300):
ZNF556, KIF6, NANOG, HAMP, ZNF382, PEX26, TRIM73, ZNF793, ZNF8, ZNF383, RPS6KA5, CFAP92, A1BG, PKD1L2, ZNF665, SLC24A4, ANKRD30B, SLC35E3, C5AR2, RP11-307A17.2, KIR3DX1, NOS1, GPR137C, CA5A, CRYBB2P1,
SLC28A2, MGAT4C, MRPS17P1, LRRC57, EFCAB12, HINFP, MCF2L2, RP5-1000K24.2, RP11-74M13.4, FAM221A, CTC-281F24.3, RGMA, GYG2P1, AC008072.1, RP1L1, C4orf36, NIBAN3, CATSPERG, AC008132.13, CYB5R5, C3orf70, PCDHA4, STRC, ZKSCAN3, FBXO48,
KLHL33, RP11-10O17.1, ZBTB8B, C15orf40, INO80C, ZNF506, EYS, XKR9, LRRTM4, ALG11, TBC1D32, RP11-192H23.4, AP1M1, METTL21A, ZNF850, ABHD12B, CCDC90B, CEP43, ZNF788P, PDE6A, ZNF844, ACBD7, KCNB1, ZNF667, NKAP,
ZNF519, MYO15A, HELB, OR4A14P, ARSG, HERC2P5, ACOT11, HERC2P8, MTO1, OR7D2, GSG1, RP11-308D16.2, TAF8, GLIPR1L2, RP1-76C18.1, ANKLE1, GADL1, SLC1A6, KIAA2012, CCDC122, DPY19L2P2, RDH16, C2orf81, IGHVII-30-43, ZNF527,
MTRFR, ZNF891, TTC7B, FRRS1L, ZNF670-ZNF695, TSLIG3C, GSTO2, HEMK1, MYLK3, ZNF713, TCAF2, PAAF1, ZNF99, HTN1, SPP2, L2HGDH, LDHAL6CP, MED9, DUX4L26, TMEM182, CFAP97D1, OPRM1, C4BPB, PACRGL, ZNF445,
ORAI2, LINC02898, PPP5D1P, PGM5P2, AC004813.1, WTIP, C12orf60, XKR4, UNC80, ZNF562, RP11-402K9.1, ZNF674, TMEM212, ACSM2A, RP11-153M7.3, ASB3, TCTN1, GALR1, REXO1L1P, TMEM192, FAM47E, TCEANC2, CYP3A5, CCDC30, ZNF225,
KCNK6, AC008565.1, RAD51D, ACSM2B, UTS2B, AL023806.1, GABPB2, GNRHR2, EFCAB3, RASGRP3, DISP2, EPPIN, SLCO1A2, CYSLTR1, TMEM266, SLC25A45, ZNF835, TSSC2, ZC3H11D, ASPA, CCDC125, ZNF471, ADCY2, NOX5, CCDC169,
CACNG8, FAM153B, POTEC, RP11-526A4.1, BBS5, SHC4, SLC38A9, REDIC1, ADAMTSL3, DDX25, FEM1A, SFXN2, GOLGA8R, KCNV1, TOGARAM2, ABRAXAS1, HTN3, RP11-586D19.1, NXNL2, DRC8, CFAP69, ORC4, NPFFR1, SULT1B1, COX18,
FAM228B, SCAND2P, OPHN1, MROH7, RILPL2, CES3, TPTE2P2, PIGP, CT476828.20, RASEF, GPALPP1, AC073333.1, PARP15, TRPM3, RNFT2, HTRA4, NUGGC, RP11-566K19.12, ZSCAN30, YIPF4, RP11-536C10.3, SLC22A25, CHP2, TRUB2, AP002962.1,
RP11-226E21.4, ZNF200, WDPCP, GTF2IP13, CHST12, MS4A4E, CYB561A3, CACNB4, CYB5R4, GRIN2B, PDE12, TECRL, DACT3, HSD17B2, DCDC1, NME7, MMS22L, SPINK9, XKR5, HRG, CA6, DNAL1, CT476828.21, CT476828.5, RPL3L,
LYRM7, ATP10B, DUX4L19, ANKRD20A3P, MPPED2, MAB21L3, CHRNA7, ABCA9, SLC13A5, CECR7, TSPAN10, FGF13, PATE4, IGFL4, ERVW-1, CHAF1B, EIF4E, ATP6V0A2, ADGRD2, DNM1P46, TBC1D8B, TMEM45A, SLC27A5, SHISA9, ANKRD20A8P,
RP11-646I6.3, UGT8, PINLYP, LCLAT1, FOXL2NB, RP11-47I22.4, EFCAB11, CFAP54, DYNAP, KPNA5, TYRO3, RP5-1063M23.3, C2CD3, STK33, APOL4, KIAA1328, RP11-9J18.1, SERPINA10, RP1-274L7.4, FOXD4L5, CYP46A1, HYKK, CLN3, BLOC1S6, ZNF493

Transcription factor: TCF23 (transcription factor 23)
